Organism: Mus musculus
Source: miEAA, miRPathDB GO Molecular function mature

microRNAs (10):
- mmu-miR-1191b-3p
- mmu-miR-1224-5p
- mmu-miR-130a-3p
- mmu-miR-130b-3p
- mmu-miR-1905
- mmu-miR-301a-3p
- mmu-miR-3079-5p
- mmu-miR-34b-3p
- mmu-miR-3964
- mmu-miR-7650-3p

microRNA set: lipid binding
